Organism: Mus musculus
Source: Mouse Genome Informatics, Mammalian Phenotype annotations of single-gene genotypes

Genes whose perturbation gives this phenotype (2):
- Bcl11b (B cell leukemia/lymphoma 11B): Bcl11b<tm1.2Leid>/Bcl11b<tm1.2Leid> PMID:19251658
- Msx2 (msh homeobox 2): Msx2<tm1Rilm>/Msx2<tm1Rilm> PMID:10742104

Phenotype: abnormal stellate reticulum morphology
any structural anomaly of the network of star-shaped cells found in the core of the dental (enamel) organ between the stratum intermedium and outer enamel epithelium which secrete hydrophilic glycosaminoglycans into the extracellular compartment; the stellate reticulum is most fully developed at the bell stage when intercellular spaces become fluid-filled, presumably related to osmotic effects arising from the high concentration of glycosaminoglycans; the main function of the stellate reticulum is mechanical, protecting the underlying dental tissues against physical disturbance and maintaining tooth shape
Identifier: MP:0030522
Parent terms: is a abnormal cervical loop morphology
